# WNK1 (WNK lysine deficient protein kinase 1)

Organism: Homo sapiens
Source: KEA3, The Kinase Library library
Content: substrates predicted from peptide-array kinase motifs

Predicted substrates (880):
ABCB1, ABHD15, ABLIM1, ACAP1, ACIN1, ADAR, ADD1, ADD3, ADGRG2, ADRB1, ADRB2, AEBP2, AFTPH, AGAP2, AGAP3, AHNAK, AJM1, AKAP12, AKAP5, AKAP9, ALPK3, AMPD2, ANK3, ANKRD2, ANKRD33B,
ANXA2, AP2A2, APC, APOBEC3B, APTX, AQP2, ARAP2, ARHGAP11A, ARHGAP17, ARHGAP19, ARHGAP20, ARHGAP21, ARHGAP22, ARHGAP26, ARHGAP30, ARHGAP31, ARHGAP32, ARHGAP35, ARHGAP45, ARHGAP6, ARHGAP9, ARHGEF17, ARHGEF18, ARHGEF2, ARHGEF28,
ARHGEF3, ARHGEF5, ARHGEF7, ARK2N, ARRB1, ASB3, ASH1L, ASXL2, ATAD2, ATAD5, ATF1, ATG16L2, ATOSB, ATOX1, ATP10B, ATP8B1, ATR, ATRX, AURKB, BAD, BAG6, BAHD1, BCL2L11, BCOR, BCORL1,
BDP1, BEND3, BLNK, BLTP1, BLTP2, BLVRA, BMAL1, BMPER, BNC1, BOD1L1, BRCA1, BTAF1, BTK, BUD23, BYSL, CA2, CAAP1, CABLES1, CABLES2, CACNA1B, CACNG2, CAMK2A, CAMK2D, CAMK2G, CAMSAP1,
CAMSAP2, CASKIN2, CASP6, CASP9, CASR, CAVIN2, CBARP, CBLB, CCDC86, CCDC9, CD74, CDC25A, CDC25B, CDC27, CDC42BPA, CDC42BPB, CDC42BPG, CDC42EP4, CDC5L, CDCA2, CDCA5, CDCA8, CDK11B, CDK12, CDK13,
CDK16, CDK17, CDK18, CDKN1A, CEBPB, CENPA, CENPF, CEP131, CEP170, CEP170B, CERT1, CFTR, CGN, CGNL1, CHD1, CHD2, CHD8, CHEK1, CHERP, CHKB, CHN2, CHORDC1, CKAP2, CLCN2, CLK1,
CLK2, CLK3, CLK4, CNNM3, CNOT12, CNOT3, CNPY4, COL17A1, COPB1, CPAP, CPSF6, CRACD, CREB1, CRYBG1, CTDSPL2, CWC22, CYTH1, CYTH2, DAPK1, DAPK3, DAPP1, DAXX, DCLRE1A, DCLRE1C, DCUN1D5,
DDX20, DDX39A, DDX3X, DDX47, DDX5, DDX54, DENND1B, DENND1C, DENND2C, DENND4B, DEPDC5, DERL1, DES, DGAT1, DGKG, DGKZ, DHX36, DIAPH1, DLGAP4, DMTN, DMXL1, DNPEP, DNTTIP1, DOCK10, DOCK2,
DOCK7, DONSON, DOT1L, DPYSL5, DR1, DRD2, DSP, DUOX1, DUSP7, DUSP9, EDNRA, EFR3B, EGFR, EI24, EIF2AK2, EIF4G1, EMSY, ENGASE, EP300, EP400, EPB41, EPB41L2, ERBB2, ESR1, ESR2,
ETHE1, EXO1, FAM171A2, FAM47A, FAM50A, FAM53B, FAM53C, FARP2, FBXO22, FBXW7, FCHO1, FGD6, FGF1, FHDC1, FHOD1, FMNL2, FMNL3, FNIP1, FOXG1, FOXO1, FOXO3, FOXO4, FOXP3, FRMD4B, FRMD6,
FRY, FTSJ3, FXYD1, GABRB1, GABRB3, GANAB, GAS2L1, GAS7, GATA2, GATA3, GATA6, GDPD5, GEMIN5, GIMAP8, GIT1, GIT2, GMIP, GMNN, GNA12, GNA15, GNAZ, GPATCH8, GPR15, GPR161, GPR174,
GPR75-ASB3, GRAMD1B, GRIK1, GRIN1, GRK7, GRM7, GRWD1, GTF3C1, GTF3C2, GTSE1, H1-4, H2AC18, H2AC19, H2AC20, H2AC21, H2AC6, H2AX, H2BC3, HDAC8, HEATR3, HELLS, HEXIM1, HJURP, HMGN1, HMGN5,
HMGXB4, HNRNPA0, HNRNPC, HNRNPCL1, HNRNPCL2, HNRNPCL3, HNRNPCL4, HNRNPK, HOXA9, HP1BP3, HRH1, HSD17B11, HSPA4L, HUWE1, IER2, IFI16, IGFBP1, IL1A, IL2RA, IL9R, ILDR1, ILF3, ILK, INCENP, INF2,
INPP5J, INTS3, IQGAP3, IRAG1, IRAG2, IRS1, ITPR1, ITPRID2, ITSN1, JMJD6, JPH1, KAT5, KCMF1, KCNH2, KCNJ1, KCNJ16, KCNK12, KCNK3, KCNK9, KCNMB4, KCNN2, KCTD15, KDM1A, KDM1B, KDM3B,
KHDRBS1, KIAA1210, KIAA1217, KIAA1671, KIF13B, KIF19, KIF20A, KIF20B, KIF23, KIF27, KIF2A, KIF2C, KIF4A, KIF7, KIT, KLC1, KLC2, KLC4, KMT2A, KMT2B, KNL1, KRAS, KRCC1, LARP1, LBR,
LEMD2, LHX3, LIMCH1, LIMK2, LIN9, LLGL1, LLGL2, LMF2, LMNB1, LMO7, LMOD1, LPAR1, LRFN1, LRP2, LSR, LTB4R, LTF, LTV1, LYSMD3, LYST, MACF1, MADD, MAGED2, MAGI3, MAP1LC3A,
MAP2, MAP3K11, MAP3K2, MAP4K2, MAP4K3, MAP7D1, MAPKAP1, MARCKS, MARCKSL1, MARK2, MAST1, MAST3, MBD4, MCM2, MCM9, MDC1, MECP2, MED13, MEFV, MELK, METAP2, MEX3C, MIDEAS, MIIP, MINK1,
MISP, MKI67, MLF2, MLLT3, MLPH, MORC3, MPRIP, MRE11, MSANTD4, MSX2, MTF2, MTMR10, MTUS1, MVB12A, MVD, MYBBP1A, MYBL1, MYBPC3, MYG1, MYH1, MYH2, MYH3, MYH4, MYH6, MYH7,
MYH8, MYL9, MYO1D, MYO7B, MYO9B, MYOD1, MYOF, NADK, NAV1, NCAPD3, NCAPH, NCF1, NCF4, NCOR2, NDRG3, NEB, NEDD4L, NEK9, NELFA, NET1, NF1, NFIX, NGDN, NHERF1, NHS,
NHSL1, NHSL3, NIN, NKAP, NLGN4X, NLRP2, NOL10, NOLC1, NOP2, NOP56, NOX5, NR2F6, NSD1, NSD2, NSD3, NSMCE4A, NUCKS1, NUMA1, NUMB, NUMBL, OBSCN, OPHN1, ORAI1, OSBPL10, OSBPL3,
P2RY2, P3H3, PA2G4, PACSIN2, PAGE2, PAK4, PAK5, PAK6, PALLD, PALMD, PANK2, PANK4, PAPOLG, PARD3, PBRM1, PCF11, PCNX1, PDE12, PDE3A, PDE3B, PDE4D, PDXDC1, PDZD2, PEBP1, PEG3,
PELI1, PFKM, PFKP, PHACTR2, PHACTR4, PHC2, PHF2, PHF3, PHIP, PIGB, PIK3AP1, PIK3R5, PIMREG, PIP5K1B, PIP5K1C, PITPNB, PKD2, PKP1, PLCB2, PLD1, PLEC, PLEK, PLEKHA3, PLEKHA5, PLEKHA6,
PLEKHG3, PLEKHG4, PLEKHM2, PLEKHN1, PLEKHO1, PLK1, PLK4, PLXNB1, POGZ, POLA1, POLB, POLR3C, POU2F1, POU2F3, POU3F2, POU5F1, PPARGC1A, PPIG, PPIP5K2, PPM1H, PPP1R10, PPP1R12A, PPP1R12B, PPP1R13L, PPP1R16B,
PPP1R3D, PPP1R3G, PPP1R8, PPP2R5A, PPP2R5D, PRDX5, PREX1, PRICKLE1, PRICKLE2, PRICKLE3, PRKCD, PRKD1, PRKD2, PRKD3, PRKDC, PRM1, PRM2, PRP4K, PRPF38B, PRPSAP2, PRR5, PRRC2A, PRRT3, PSRC1, PTGDR2,
PTH1R, PTK2B, PTOV1, PTPDC1, PTPN1, PTPN12, PTPN22, PYGB, PYGM, PYGO2, RAB18, RABEP1, RACGAP1, RAD17, RAD9A, RAI14, RALA, RALY, RAN, RAP1A, RAP1B, RAP1GAP2, RAPGEF2, RAPGEF6, RARA,
RASAL2, RASAL3, RASGRF1, RASGRP1, RASGRP2, RASGRP3, RASIP1, RASSF1, RBBP6, RBM12B, RBM15, RBM15B, RBM17, RBM28, RBM34, RBM39, RBM8A, RCC1, RCOR1, RCSD1, REEP4, RERE, REV3L, REXO2, RFC3,
RGCC, RGL1, RGS10, RGS18, RGS3, RHBDF2, RICTOR, RIMS1, RIPK1, RND3, RNF111, RNF123, RNF19A, RNF31, RPL28, RPL30, RPL31, RPL4, RPP38, RPS6, RPS6KB2, RPS7, RRAD, RRP1B, RSBN1,
RSF1, RSRC1, RTEL1, RTKN, RTN4, RUNX2, RUNX3, S1PR1, SACK1B, SAP30L, SASH1, SBNO1, SCAF1, SCAF11, SCARF2, SCEL, SCLT1, SCN5A, SCN7A, SCYL2, SELENON, SELL, SEMA6C, SENP7, SEPTIN9,
SETD1A, SETD2, SF1, SF3A3, SF3B1, SGCB, SGO1, SH2B1, SH2D3C, SH3BP4, SH3PXD2B, SH3RF1, SHANK3, SHC1, SHISA2, SHROOM1, SHTN1, SIPA1L3, SIRT7, SKA1, SKP2, SLA, SLC14A2, SLC18B1, SLC39A7,
SLC43A2, SLC4A4, SLC6A15, SLC9A5, SLCO5A1, SLF2, SLX9, SMARCC1, SMCHD1, SNRPA, SNX17, SNX6, SON, SORBS3, SOX9, SP100, SPATA18, SPECC1L, SPEG, SPIN1, SPIRE1, SPN, SPNS1, SRBD1, SRRM1,
SRRM2, SRSF1, SRSF10, SRSF2, SRSF3, SRSF4, SRSF5, SRSF6, SRSF7, SSH1, SSTR5, STAR, STK10, STK39, STRN4, STX12, STX7, SUN1, SUPT16H, SUPT6H, SVIL, SYNE2, SYNPO, SYNPO2, SYT6,
SYTL1, TACC1, TACC2, TACSTD2, TAF2, TANC1, TBC1D12, TBXA2R, TCEAL1, TCF20, TCF3, TDRP, TECPR2, TERF2IP, TERT, TESPA1, TFAP2A, TFE3, TFEB, TH, THRAP3, TIAM1, TICRR, TJP2, TJP3,
TKFC, TLN1, TLR5, TMC6, TMEM9B, TNNI3, TOGARAM1, TOPORS, TOR4A, TP53, TP53BP1, TP53RK, TPH2, TPPP, TPX2, TRA2A, TRA2B, TRIM2, TRIM22, TRIM24, TRIP12, TRIP6, TRPA1, TRPM8, TRPS1,
TRPV6, TSC22D4, TTBK1, TTC39B, TTF1, TTN, TUBGCP2, TUSC2, TWIST1, UBAP2L, UBE2O, UBE3A, UBR5, UNC45A, USP13, USP34, USP40, UTP20, UVRAG, VDR, VGLL4, VPS13C, VPS13D, VTN, WDFY3,
WDR13, WDR26, WDR62, WNK1, WNK2, WNK4, WWC3, XIRP2, YJU2B, YLPM1, YWHAB, YWHAG, YWHAZ, ZBTB44, ZC3H13, ZC3HAV1, ZDHHC5, ZFYVE26, ZGPAT, ZMYM4, ZNF106, ZNF212, ZNF22, ZNF407, ZNF518A,
ZNF561, ZNF608, ZNF687, ZSCAN10, ZZZ3
